Gene list: HP_ABNORMAL_RELATIONSHIP
Species: Homo sapiens
Database: MSigDB 2026.2.Hs, Human Phenotype Ontology
Description: Abnormal relationship. The state of having abnormal relationships with others. This does not describe specific aspects of one's social aptitudes but rather a state which may come about from these aptitudes, such as lacking peer relationships, lacking close friends, or having a relational network that is abnormal given one's cultural context. []
Exact source: HP:5200024

Members (18):
- ACOX1 (acyl-CoA oxidase 1)
- AP2M1 (adaptor related protein complex 2 subunit mu 1)
- CHD2 (chromodomain helicase DNA binding protein 2)
- EXTL3 (exostosin like glycosyltransferase 3)
- GFM2 (GTP dependent ribosome recycling factor mitochondrial GFM2)
- INPP4A (inositol polyphosphate-4-phosphatase type I A)
- IQSEC2 (IQ motif and Sec7 domain ArfGEF 2)
- MECP2 (methyl-CpG binding protein 2)
- NEXMIF (neurite extension and migration factor)
- NLGN3 (neuroligin 3)
- NLGN4X (neuroligin 4 X-linked)
- RNU2-2 (RNA, U2 small nuclear 2)
- SCN1A (sodium voltage-gated channel alpha subunit 1)
- SH2B1 (SH2B adaptor protein 1)
- SLC2A1 (solute carrier family 2 member 1)
- SLC6A1 (solute carrier family 6 member 1)
- SYNGAP1 (synaptic Ras GTPase activating protein 1)
- TRIM8 (tripartite motif containing 8)
